Organism: Caenorhabditis elegans
Source: Alliance of Genome Resources disease annotations
Evidence codes: IEA electronic annotation

Associated genes (66):
- akt-1 (Serine/threonine-protein kinase akt-1): marker via orthology, IEA based on Akt1 (Rno)
- akt-2 (Serine/threonine-protein kinase akt-2): marker via orthology, IEA based on Akt1 (Rno)
- arr-1 (Beta-arrestin arr-1): marker via orthology, IEA based on ARRB2 (Hsa)
- cyp-14A2 (CYtochrome P450 family): implicated via orthology, IEA based on CYP2D6 (Hsa)
- cyp-14A3 (CYtochrome P450 family): implicated via orthology, IEA based on CYP2D6 (Hsa)
- cyp-14A5 (CYtochrome P450 family): implicated via orthology, IEA based on CYP2D6 (Hsa)
- cyp-23A1 (CYtochrome P450 family): implicated via orthology, IEA based on CYP2D6 (Hsa)
- cyp-33A1 (CYtochrome P450 family): implicated via orthology, IEA based on CYP2D6 (Hsa)
- cyp-33B1 (CYtochrome P450 family): implicated via orthology, IEA based on CYP2D6 (Hsa)
- cyp-33C1 (CYtochrome P450 family): implicated via orthology, IEA based on CYP2D6 (Hsa)
- cyp-33C11 (CYtochrome P450 family): implicated via orthology, IEA based on CYP2D6 (Hsa)
- cyp-33C2 (CYtochrome P450 family): implicated via orthology, IEA based on CYP2D6 (Hsa)
- cyp-33C3 (CYtochrome P450 family): implicated via orthology, IEA based on CYP2D6 (Hsa)
- cyp-33C4 (CYtochrome P450 family): implicated via orthology, IEA based on CYP2D6 (Hsa)
- cyp-33C5 (CYtochrome P450 family): implicated via orthology, IEA based on CYP2D6 (Hsa)
- cyp-33C6 (CYtochrome P450 family): implicated via orthology, IEA based on CYP2D6 (Hsa)
- cyp-33C7 (CYtochrome P450 family): implicated via orthology, IEA based on CYP2D6 (Hsa)
- cyp-33C8 (CYtochrome P450 family): implicated via orthology, IEA based on CYP2D6 (Hsa)
- cyp-33C9 (CYtochrome P450 family): implicated via orthology, IEA based on CYP2D6 (Hsa)
- cyp-33D1 (CYtochrome P450 family): implicated via orthology, IEA based on CYP2D6 (Hsa)
- cyp-33D3 (CYtochrome P450 family): implicated via orthology, IEA based on CYP2D6 (Hsa)
- cyp-33E1 (CYtochrome P450 family): implicated via orthology, IEA based on CYP2D6 (Hsa)
- cyp-33E2 (CYtochrome P450 family): implicated via orthology, IEA based on CYP2D6 (Hsa)
- cyp-34A1 (CYtochrome P450 family): implicated via orthology, IEA based on CYP2D6 (Hsa)
- cyp-34A10 (CYtochrome P450 family): implicated via orthology, IEA based on CYP2D6 (Hsa)
- cyp-34A2 (CYtochrome P450 family): implicated via orthology, IEA based on CYP2D6 (Hsa)
- cyp-34A5 (CYtochrome P450 family): implicated via orthology, IEA based on CYP2D6 (Hsa)
- cyp-34A6 (CYtochrome P450 family): implicated via orthology, IEA based on CYP2D6 (Hsa)
- cyp-34A7 (CYtochrome P450 family): implicated via orthology, IEA based on CYP2D6 (Hsa)
- cyp-34A8 (CYtochrome P450 family): implicated via orthology, IEA based on CYP2D6 (Hsa)
- cyp-34A9 (CYtochrome P450 family): implicated via orthology, IEA based on CYP2D6 (Hsa)
- cyp-35A1 (CYtochrome P450 family): implicated via orthology, IEA based on CYP2D6 (Hsa)
- cyp-35A2 (CYtochrome P450 family): implicated via orthology, IEA based on CYP2D6 (Hsa)
- cyp-35A3 (CYtochrome P450 family): implicated via orthology, IEA based on CYP2D6 (Hsa)
- cyp-35A4 (CYtochrome P450 family): implicated via orthology, IEA based on CYP2D6 (Hsa)
- cyp-35A5 (CYtochrome P450 family): implicated via orthology, IEA based on CYP2D6 (Hsa)
- cyp-35B1 (CYtochrome P450 family): implicated via orthology, IEA based on CYP2D6 (Hsa)
- cyp-35B2 (CYtochrome P450 family): implicated via orthology, IEA based on CYP2D6 (Hsa)
- cyp-35B3 (CYtochrome P450 family): implicated via orthology, IEA based on CYP2D6 (Hsa)
- cyp-35C1 (CYtochrome P450 family): implicated via orthology, IEA based on CYP2D6 (Hsa)
- cyp-35D1 (putative cytochrome P450 cyp-35D1): implicated via orthology, IEA based on CYP2D6 (Hsa)
- cyp-36A1 (putative cytochrome P450 CYP36A1): implicated via orthology, IEA based on CYP2D6 (Hsa)
- dach-1 (CYtochrome P450 family): implicated via orthology, IEA based on CYP2D6 (Hsa)
- dop-2 (Dopamine receptor 2): implicated via orthology, IEA based on DRD2 (Hsa)
- dop-3 (Dopamine receptor 3): implicated via orthology, IEA based on DRD2 (Hsa)
- grk-1 (G protein-coupled receptor kinase 1): marker via orthology, IEA based on GRK6 (Hsa)
- grk-2 (G protein-coupled receptor kinase 2): marker via orthology, IEA based on GRK2 (Hsa)
- npr-11 (Putative neuropeptide Y receptor 11): implicated via orthology, IEA based on NPY1R (Hsa)
- npr-12 (G-protein coupled receptors family 1 profile domain-containing protein): implicated via orthology, IEA based on NPY1R (Hsa)
- npr-24 (G-protein coupled receptors family 1 profile domain-containing protein): implicated via orthology, IEA based on OPRD1 (Hsa), OPRK1 (Hsa), OPRM1 (Hsa); IEA based on OPRD1 (Hsa), OPRM1 (Hsa) | marker via orthology, IEA based on OPRM1 (Hsa)
- npr-28 (G-protein coupled receptors family 1 profile domain-containing protein): marker via orthology, IEA based on OPRM1 (Hsa) | implicated via orthology, IEA based on OPRD1 (Hsa), OPRM1 (Hsa); IEA based on OPRD1 (Hsa), OPRK1 (Hsa), OPRM1 (Hsa)
- npr-32 (G-protein coupled receptors family 1 profile domain-containing protein): implicated via orthology, IEA based on OPRK1 (Hsa)
- npr-7 (G-protein coupled receptors family 1 profile domain-containing protein): implicated via orthology, IEA based on NPY1R (Hsa)
- npr-9 (Galanin-like G-protein coupled receptor npr-9): implicated via orthology, IEA based on GALR1 (Hsa)
- pgp-1 (Multidrug resistance protein pgp-1): implicated via orthology, IEA based on ABCB1 (Hsa)
- pgp-12 (P-GlycoProtein related): implicated via orthology, IEA based on ABCB1 (Hsa)
- pgp-14 (P-glycoprotein 14): implicated via orthology, IEA based on ABCB1 (Hsa)
- pgp-2 (ABC-type xenobiotic transporter): implicated via orthology, IEA based on ABCB1 (Hsa)
- pgp-3 (Multidrug resistance protein pgp-3): implicated via orthology, IEA based on ABCB1 (Hsa)
- pgp-4 (P-GlycoProtein related): implicated via orthology, IEA based on ABCB1 (Hsa)
- pgp-5 (P-GlycoProtein related): implicated via orthology, IEA based on ABCB1 (Hsa)
- pgp-6 (P-GlycoProtein related): implicated via orthology, IEA based on ABCB1 (Hsa)
- pgp-7 (P-GlycoProtein related): implicated via orthology, IEA based on ABCB1 (Hsa)
- pgp-8 (P-GlycoProtein related): implicated via orthology, IEA based on ABCB1 (Hsa)
- pgp-9 (P-GlycoProtein related): implicated via orthology, IEA based on ABCB1 (Hsa)
- unc-53 (Adapter protein unc-53;Calponin-homology (CH) domain-containing protein): implicated via orthology, IEA based on NAV3 (Hsa)

Further genes annotated to more specific terms (49):
tph-1 irk-2 mca-3 mgl-1 dat-1 acbp-1 seb-3 rpap-3 alg-1 irk-1 gta-1 ncam-1 dpy-23 ace-4 irk-3 hmp-2 glr-3 cest-2.3 gbb-1 gar-3 ace-1 ace-2 alg-2 lgc-8 fkb-6
dop-1 glr-2 ace-3 ser-5 nmr-1 unc-25 alh-1 mca-2 lgc-6 cyp-33C12 octr-1 nmr-2 npr-8 lgc-37 gab-1 alh-2 glr-1 mgl-2 ced-9 dop-4 dlg-1 cat-2 mpk-1 lgc-7

Disease: opiate dependence
A drug dependence that involves the continued use of opiate drugs despite despite problems related to use of the substance.
Identifier: DOID:2559
Synonyms: Disorder, Opioid-Related; Narcotic Abuse; Narcotic Abuses; Narcotic Addiction; Narcotic Dependence; ODS1
Parent terms: is a Narcotic-Related Disorders; is a drug dependence
Child terms with annotated genes: morphine dependence (15); heroin dependence (99)
